# Thrombosis

Organism: Homo sapiens
Source: Enrichr library GeDiPNet 2023
Set type: genes associated with a disease
Resource: http://gedipnet.bicnirrh.res.in/

Genes (36):
ABO, AKT1, COX7A2L, CSF2, EPO, F11-AS1, F13A1, F13B, F2, F3, F5, F7, F8, F9, FUNDC2, HABP2, JAK2, KDR, LPA, MTHFR, PDE4D, PIGM, PLAT, PLAU, PLG,
PMM2, PRKAR1A, PROC, PROCR, PROS1, SERPINA10, SERPINC1, SLC44A2, TFPI, THBD, TSPAN15
